Organism: Caenorhabditis elegans
Source: WormBase phenotype annotations

Genes whose perturbation gives this phenotype (14):
- arx-2 (Actin-related protein 2): (RNAi) WBPaper00005843
- lat-1 (Latrophilin-like protein 1): (RNAi) WBPaper00065184
- lin-11 (Protein lin-11): (allele) WBPaper00041660
- med-1 (GATA-type domain-containing protein): (RNAi) WBPaper00004636
- med-2 (GATA-type domain-containing protein): (RNAi) WBPaper00004636
- mig-1 (Frizzled-4): (allele) WBPaper00065184
- mig-17 (Metalloprotease mig-17): (allele) WBPaper00029367
- rin-1 (Protein kinase domain-containing protein;Protein sprint;Rab-GAP TBC domain-containing protein;SH2 domain-containing protein;TLDc domain-containing protein;VPS9 domain-containing protein): (allele) WBPaper00043985
- sdn-1 (Syndecan;putative syndecan): (allele) WBPaper00026825
- vang-1 (Vang-like protein): (allele) WBPaper00065184
- wsp-1 (CRIB domain-containing protein): (RNAi) WBPaper00005843
- ZC247.1 (63 kDa sperm flagellar membrane protein): (allele) WBPaper00041660
- ZC247.2 (DUF4704 domain-containing protein): (allele) WBPaper00041660
- ZC247.6 (ncRNA): (allele) WBPaper00041660

Phenotype: cell migration failure
Characteristic movement of cells from one site to another is abolished compared to control.
Identifier: WBPhenotype:0000393
Parent terms: is a cell migration variant
